Organism: Homo sapiens
Source: MSigDB 2026.2.Hs, GO cellular component

Members (46):
COL4A5, COL13A1, LOX, COL5A2, COL6A1, COL3A1, COL21A1, COL9A3, COL5A3, COL4A4, COL20A1, COL8A2, COL26A1, COL12A1, LUM, COL4A1, COL10A1, COL11A2, COL4A2, COL6A3, COL22A1, COL6A5, COL9A1, COL16A1, COL15A1,
COL11A1, COL27A1, COL1A1, COL19A1, COL17A1, COL7A1, COL14A1, COL28A1, COL6A6, COL4A6, COL6A2, COL4A3, COL25A1, COL24A1, COL5A1, COL8A1, COL2A1, COL18A1, COL9A2, COL23A1, COL1A2

Set: GOCC_COLLAGEN_TRIMER
collagen trimer
Exact source: GO:0005581
